Disease: type II complement component 8 deficiency
Species: Xenopus laevis
Database: Alliance of Genome Resources disease annotations
Description: A complement deficiency that is characterized by deficiency of the beta subunit of complement protein 8, which causes increased susceptibility to recurrent bacterial infections, especially to Neisseria meningitidis, and has material basis in autosomal recessive inheritance of mutation in the C8B gene, which produces the beta subunit of complement component 8 important in forming membrane attack complexes.
Identifier: DOID:0060302
Synonyms: C8B deficiency; C8 BETA DEFICIENCY; C8B-RELATED CONDITION; C8D2; C8 deficiency type II; complement component 8B deficiency
Parent terms: is a hypersensitivity reaction type III disease; is a complement deficiency
Evidence codes: IEA electronic annotation

Associated genes (1):
- c8b.L (complement C8 beta chain L homeolog): implicated via orthology, IEA based on C8B (Hsa)
